Gene set: BHLHE40
Organism: Homo sapiens
Source: Harmonizome dataset ENCODE Transcription Factor Targets (part 1 of 4)
Set type: transcription factor
Association: target gene-transcription factor associations by binding of transcription factor near transcription start site of gene
Measurement: transcription factor DNA-binding by ChIP-seq
basic helix-loop-helix family, member e40. This gene encodes a basic helix-loop-helix protein expressed in various tissues. The encoded protein can interact with ARNTL or compete for E-box binding sites in the promoter of PER1 and repress CLOCK/ARNTL's transactivation of PER1. This gene is believed to be involved in the control of circadian rhythm and cell differentiation. [provided by RefSeq, Feb 2014] (NCBI Entrez Gene Database, 8553)
Link: http://www.ncbi.nlm.nih.gov/gene/8553

Genes (10911):
A1BG, A1BG-AS1, A2M, A2ML1, A4GALT, AAA1, AAAS, AACS, AADAT, AAGAB, AAK1, AAMDC, AAMP, AANAT, AAR2, AARS1, AARS2, AARSD1, AASDH, AASDHPPT, AASS, AATF, ABAT, ABCA1, ABCA11P,
ABCA12, ABCA13, ABCA15P, ABCA17P, ABCA2, ABCA3, ABCA5, ABCA6, ABCA7, ABCA8, ABCB1, ABCB10, ABCB4, ABCB6, ABCB7, ABCB8, ABCB9, ABCC1, ABCC10, ABCC11, ABCC13, ABCC2, ABCC3, ABCC4, ABCC5,
ABCC6, ABCC6P1, ABCC6P2, ABCD1, ABCD2, ABCD3, ABCD4, ABCE1, ABCF1, ABCF2, ABCF3, ABCG1, ABCG2, ABCG4, ABHD1, ABHD10, ABHD11, ABHD12, ABHD13, ABHD14A, ABHD14A-ACY1, ABHD14B, ABHD15, ABHD16A, ABHD17A,
ABHD17B, ABHD17C, ABHD18, ABHD2, ABHD3, ABHD4, ABHD5, ABHD6, ABHD8, ABI1, ABI2, ABI3, ABITRAM, ABL1, ABL2, ABLIM1, ABLIM2, ABLIM3, ABO, ABR, ABRA, ABRACL, ABRAXAS1, ABRAXAS2, ABT1,
ABTB1, ABTB2, ABTB3, ACAA1, ACAA2, ACACA, ACACB, ACAD10, ACAD11, ACAD8, ACAD9, ACADL, ACADM, ACADS, ACADSB, ACADVL, ACAP1, ACAP2, ACAP3, ACAT1, ACAT2, ACBD3, ACBD4, ACBD5, ACBD6,
ACBD7, ACCS, ACCSL, ACD, ACE, ACER2, ACER3, ACHE, ACIN1, ACKR1, ACKR2, ACKR3, ACKR4, ACKR5, ACLY, ACO1, ACO2, ACOD1, ACOT1, ACOT11, ACOT13, ACOT2, ACOT4, ACOT7, ACOT8,
ACOT9, ACOX1, ACOX3, ACOXL, ACP1, ACP2, ACP3, ACP5, ACP6, ACRBP, ACSF2, ACSF3, ACSL1, ACSL3, ACSL4, ACSL5, ACSL6, ACSM1, ACSM3, ACSM4, ACSM5, ACSS1, ACSS2, ACTA2, ACTB,
ACTG1, ACTL10, ACTL6A, ACTL6B, ACTL8, ACTMAP, ACTN1, ACTN2, ACTN3, ACTN4, ACTR10, ACTR1A, ACTR1B, ACTR2, ACTR3, ACTR3B, ACTR3C, ACTR5, ACTR6, ACTR8, ACVR1, ACVR1B, ACVR1C, ACVR2A, ACVR2B,
ACVRL1, ACY1, ACY3, ACYP1, ACYP2, ADA, ADAM10, ADAM11, ADAM12, ADAM15, ADAM17, ADAM19, ADAM2, ADAM22, ADAM28, ADAM3A, ADAM8, ADAM9, ADAMTS10, ADAMTS13, ADAMTS14, ADAMTS15, ADAMTS3, ADAMTS4, ADAMTS6,
ADAMTS7, ADAMTS9, ADAMTS9-AS2, ADAMTSL2, ADAMTSL4, ADAMTSL5, ADAP1, ADAR, ADARB1, ADARB2, ADAT1, ADAT2, ADAT3, ADCK1, ADCK2, ADCK5, ADCY10, ADCY3, ADCY4, ADCY5, ADCY6, ADCY9, ADD1, ADD2, ADD3,
ADGB, ADGRA1, ADGRA2, ADGRA3, ADGRB2, ADGRB3, ADGRD1, ADGRE1, ADGRE2, ADGRE4P, ADGRE5, ADGRF2P, ADGRF3, ADGRF4, ADGRG1, ADGRG3, ADGRG5, ADGRG6, ADGRL1, ADGRV1, ADH1A, ADH5, ADHFE1, ADI1, ADIPOR1,
ADIPOR2, ADIRF, ADISSP, ADK, ADM, ADM2, ADNP, ADNP2, ADO, ADORA1, ADORA2A, ADORA2A-AS1, ADORA2B, ADORA3, ADPGK, ADPRH, ADPRM, ADPRS, ADRA2A, ADRA2B, ADRB1, ADRB2, ADRM1, ADSL, ADSS1,
ADSS2, ADTRP, AEBP2, AEN, AFAP1-AS1, AFAP1L1, AFAP1L2, AFDN, AFDN-DT, AFF1, AFF3, AFF4, AFG1L, AFG3L1P, AFG3L2, AFMID, AFP, AFTPH, AGA, AGAP1, AGAP11, AGAP3, AGBL2, AGBL3, AGBL5,
AGER, AGFG1, AGFG2, AGGF1, AGK, AGL, AGMAT, AGO1, AGO2, AGO3, AGO4, AGPAT1, AGPAT2, AGPAT3, AGPAT4, AGPAT5, AGPS, AGR2, AGRN, AGT, AGTPBP1, AGTRAP, AGXT2, AHCTF1, AHCY,
AHCYL1, AHCYL2, AHDC1, AHI1, AHI1-DT, AHNAK, AHNAK2, AHR, AHRR, AHSA1, AHSA2P, AHSG, AHSP, AICDA, AIDA, AIF1, AIF1L, AIFM1, AIFM2, AIFM3, AIG1, AIM2, AIMP1, AIMP2, AIP,
AIPL1, AIRIM, AIRN, AJM1, AJUBA, AK1, AK2, AK3, AK4, AK7, AK8, AK9, AKAP1, AKAP10, AKAP11, AKAP12, AKAP13, AKAP17A, AKAP19, AKAP5, AKAP7, AKAP8, AKAP8L, AKAP9, AKIP1,
AKIRIN1, AKIRIN2, AKNA, AKR1A1, AKR1B1, AKR1B10, AKR1B15, AKR1E2, AKR7A2, AKT1, AKT1S1, AKT2, AKTIP, ALAD, ALAS1, ALAS2, ALB, ALCAM, ALDH16A1, ALDH18A1, ALDH1A1, ALDH1A2, ALDH1A3, ALDH1B1, ALDH1L1,
ALDH1L2, ALDH2, ALDH3A2, ALDH3B1, ALDH4A1, ALDH5A1, ALDH6A1, ALDH7A1, ALDH8A1, ALDH9A1, ALDOA, ALDOC, ALG1, ALG10, ALG10B, ALG11, ALG12, ALG13, ALG14, ALG1L1P, ALG2, ALG3, ALG5, ALG6, ALG8,
ALG9, ALK, ALKAL2, ALKBH1, ALKBH2, ALKBH3, ALKBH4, ALKBH5, ALKBH6, ALKBH7, ALKBH8, ALLC, ALMS1, ALMS1P1, ALOX12, ALOX12P2, ALOX15, ALOX15P1, ALOX5, ALOX5AP, ALOXE3, ALPK1, ALPK2, ALPK3, ALPL,
ALPP, ALS2, ALS2CL, ALX1, ALX4, ALYREF, AMACR, AMBP, AMD1, AMD1P2, AMDHD1, AMDHD2, AMER1, AMFR, AMH, AMHR2, AMIGO1, AMIGO2, AMIGO3, AMMECR1L, AMN, AMN1, AMOTL1, AMOTL2, AMPD2,
AMPD3, AMT, AMZ1, AMZ2, AMZ2P1, ANAPC1, ANAPC10, ANAPC11, ANAPC13, ANAPC15, ANAPC16, ANAPC2, ANAPC4, ANAPC5, ANAPC7, ANG, ANGEL1, ANGEL2, ANGPT1, ANGPTL2, ANGPTL3, ANGPTL4, ANGPTL5, ANGPTL6, ANGPTL8,
ANK2, ANK3, ANKAR, ANKEF1, ANKFN1, ANKFY1, ANKH, ANKHD1, ANKHD1-EIF4EBP3, ANKIB1, ANKK1, ANKLE1, ANKMY1, ANKMY2, ANKRA2, ANKRD1, ANKRD10, ANKRD11, ANKRD12, ANKRD13A, ANKRD13B, ANKRD13C, ANKRD13C-DT, ANKRD13D, ANKRD16,
ANKRD17, ANKRD18A, ANKRD18DP, ANKRD19P, ANKRD2, ANKRD20A1, ANKRD20A11P, ANKRD20A2P, ANKRD20A3P, ANKRD20A4P, ANKRD20A5P, ANKRD23, ANKRD24, ANKRD26, ANKRD26P1, ANKRD27, ANKRD28, ANKRD30BL, ANKRD31, ANKRD33, ANKRD33B, ANKRD34A, ANKRD34C, ANKRD35, ANKRD36,
ANKRD36B, ANKRD36BP2, ANKRD37, ANKRD39, ANKRD40, ANKRD42, ANKRD44, ANKRD45, ANKRD46, ANKRD49, ANKRD50, ANKRD52, ANKRD53, ANKRD54, ANKRD55, ANKRD6, ANKRD63, ANKRD9, ANKS1A, ANKS1B, ANKS3, ANKS6, ANKUB1, ANKZF1, ANLN,
ANO10, ANO5, ANO6, ANO8, ANO9, ANP32A, ANP32B, ANP32E, ANPEP, ANTKMT, ANTXR1, ANTXR2, ANXA11, ANXA2, ANXA2P2, ANXA2R, ANXA3, ANXA4, ANXA5, ANXA6, ANXA7, ANXA8, ANXA9, AOPEP, AOX1,
AP1AR, AP1B1, AP1G1, AP1G2, AP1M1, AP1S1, AP1S2, AP1S3, AP2A1, AP2A2, AP2B1, AP2M1, AP2S1, AP3B1, AP3B2, AP3D1, AP3M1, AP3M2, AP3S1, AP3S2, AP4B1, AP4E1, AP4M1, AP4S1, AP5B1,
AP5M1, AP5S1, AP5Z1, APAF1, APBA1, APBA2, APBA3, APBB1, APBB1IP, APBB2, APBB3, APC, APCS, APEH, APEX1, APEX2, APH1A, APH1B, API5, APIP, APLF, APLN, APLNR, APLP1, APLP2,
APMAP, APOA1, APOA2, APOA4, APOA5, APOB, APOBEC1, APOBEC3B, APOBEC3C, APOBEC3H, APOBEC4, APOBR, APOC1, APOC1P1, APOC4, APOC4-APOC2, APOD, APOE, APOL1, APOL2, APOL6, APOLD1, APOM, APOO, APOOL,
APP, APPBP2, APPL1, APPL2, APRT, APTX, AQP1, AQP10, AQP11, AQP3, AQP5, AQP6, AQP7, AQP7P1, AQP7P3, AQP8, AQR, ARAF, ARAP1, ARAP2, ARAP3, ARB2A, ARB2BP, ARC, ARCN1,
AREL1, ARF1, ARF3, ARF4, ARF5, ARF6, ARFGAP1, ARFGAP2, ARFGAP3, ARFGEF1, ARFGEF2, ARFGEF3, ARFIP1, ARFIP2, ARFRP1, ARG1, ARG2, ARGLU1, ARHGAP1, ARHGAP10, ARHGAP11A, ARHGAP11B, ARHGAP12, ARHGAP15, ARHGAP17,
ARHGAP18, ARHGAP19, ARHGAP19-SLIT1, ARHGAP20, ARHGAP21, ARHGAP22, ARHGAP24, ARHGAP25, ARHGAP26, ARHGAP27, ARHGAP29, ARHGAP30, ARHGAP31, ARHGAP32, ARHGAP33, ARHGAP35, ARHGAP39, ARHGAP4, ARHGAP42, ARHGAP45, ARHGAP5, ARHGAP5-AS1, ARHGAP6, ARHGAP9, ARHGDIA,
ARHGDIB, ARHGDIG, ARHGEF1, ARHGEF10, ARHGEF10L, ARHGEF11, ARHGEF12, ARHGEF16, ARHGEF17, ARHGEF18, ARHGEF2, ARHGEF25, ARHGEF26, ARHGEF26-AS1, ARHGEF28, ARHGEF3, ARHGEF37, ARHGEF38, ARHGEF39, ARHGEF4, ARHGEF40, ARHGEF6, ARHGEF7, ARHGEF9, ARID1A,
ARID1B, ARID2, ARID3A, ARID3B, ARID3C, ARID4A, ARID4B, ARID5A, ARID5B, ARIH1, ARIH2, ARIH2OS, ARK2N, ARL1, ARL10, ARL11, ARL13B, ARL14EP, ARL14EPL, ARL15, ARL16, ARL17A, ARL2, ARL2-SNX15, ARL2BP,
ARL3, ARL4A, ARL4C, ARL4D, ARL5A, ARL5B, ARL5C, ARL6, ARL6IP1, ARL6IP4, ARL6IP5, ARL6IP6, ARL8A, ARL8B, ARMC1, ARMC10, ARMC12, ARMC2, ARMC3, ARMC5, ARMC6, ARMC7, ARMC8, ARMC9, ARMCX1,
ARMCX2, ARMCX3, ARMCX4, ARMCX5, ARMCX5-GPRASP2, ARMCX6, ARMH1, ARMH3, ARMH4, ARNT, ARPC1A, ARPC1B, ARPC2, ARPC3, ARPC4, ARPC4-TTLL3, ARPC5, ARPC5L, ARPIN, ARPIN-AP3S2, ARPP19, ARRB1, ARRB2, ARRDC1, ARRDC1-AS1,
ARRDC2, ARRDC3, ARRDC4, ARRDC5, ARSA, ARSB, ARSD, ARSF, ARSG, ARSH, ARSK, ARSL, ART1, ART3, ART4, ART5, ARTN, ARV1, ARVCF, ARX, AS3MT, ASAH1, ASAH2B, ASAP1, ASAP2,
ASAP3, ASB1, ASB10, ASB13, ASB15, ASB16, ASB16-AS1, ASB2, ASB3, ASB6, ASB7, ASB8, ASB9, ASB9P1, ASCC1, ASCC2, ASCC3, ASCL1, ASCL2, ASCL3, ASCL4, ASF1A, ASF1B, ASGR1, ASGR2,
ASH1L, ASH2L, ASIC1, ASIC4, ASL, ASNS, ASNSD1, ASPA, ASPH, ASPHD1, ASPHD2, ASPM, ASPNAT, ASPSCR1, ASRGL1, ASS1, ASTE1, ASTL, ASXL1, ASXL2, ASXL3, ATAD1, ATAD2, ATAD2B, ATAD3A,
ATAD3B, ATAD5, ATAT1, ATE1, ATF1, ATF2, ATF3, ATF4, ATF5, ATF6, ATF6B, ATF7, ATF7IP, ATF7IP2, ATG10, ATG101, ATG12, ATG13, ATG14, ATG16L1, ATG16L2, ATG2A, ATG2B, ATG3, ATG4A,
ATG4B, ATG4C, ATG4D, ATG5, ATG7, ATG9A, ATG9B, ATIC, ATL1, ATL2, ATL3, ATM, ATMIN, ATN1, ATOH1, ATOH7, ATOH8, ATOSA, ATOSB, ATOX1, ATP10D, ATP11A, ATP11B, ATP11C, ATP13A1,
ATP13A2, ATP13A3, ATP1A1, ATP1A1-AS1, ATP1A3, ATP1B1, ATP1B2, ATP1B3, ATP2A1, ATP2A2, ATP2A3, ATP2B1, ATP2B4, ATP2C1, ATP4A, ATP5F1A, ATP5F1B, ATP5F1C, ATP5F1D, ATP5F1E, ATP5IF1, ATP5MC1, ATP5MC2, ATP5MC3, ATP5ME,
ATP5MF, ATP5MF-PTCD1, ATP5MG, ATP5MGL, ATP5MJ, ATP5PB, ATP5PD, ATP5PF, ATP5PO, ATP6AP1, ATP6AP2, ATP6V0A1, ATP6V0A2, ATP6V0B, ATP6V0C, ATP6V0CP3, ATP6V0D1, ATP6V0E1, ATP6V0E2, ATP6V1A, ATP6V1B2, ATP6V1C1, ATP6V1D, ATP6V1E1, ATP6V1E2,
ATP6V1F, ATP6V1G1, ATP6V1G2, ATP6V1G3, ATP6V1H, ATP7A, ATP7B, ATP8A1, ATP8A2, ATP8B2, ATP8B3, ATP8B4, ATP9A, ATP9B, ATPAF1, ATPAF2, ATPSCKMT, ATR, ATRAID, ATRIP, ATRN, ATRNL1, ATRX, ATXN1, ATXN10,
ATXN1L, ATXN2, ATXN2L, ATXN3, ATXN7, ATXN7L1, ATXN7L2, ATXN7L3, ATXN7L3B, AUH, AUNIP, AUP1, AURKA, AURKAIP1, AURKB, AURKC, AUTS2, AVEN, AVIL, AVL9, AVPI1, AVPR2, AXDND1, AXIN1, AXIN2,
AXL, AZGP1, AZGP1P1, AZI2, AZIN1, AZIN2, B2M, B3GALNT2, B3GALT2, B3GALT4, B3GALT5-AS1, B3GALT6, B3GAT2, B3GAT3, B3GLCT, B3GNT1, B3GNT2, B3GNT3, B3GNT4, B3GNT5, B3GNT6, B3GNT7, B3GNT8, B3GNT9, B4GALNT1,
B4GALNT3, B4GALNT4, B4GALT1, B4GALT2, B4GALT3, B4GALT4, B4GALT5, B4GALT6, B4GALT7, B9D1, B9D2, BAALC, BABAM1, BABAM2, BACC1, BACE2, BACH1, BACH2, BAD, BAG1, BAG2, BAG3, BAG4, BAG5, BAG6,
BAGE, BAGE2, BAGE3, BAGE4, BAGE5, BAHCC1, BAHD1, BAIAP2, BAIAP2L1, BAIAP2L2, BAIAP3, BAK1, BAMBI, BANF1, BANK1, BANP, BAP1, BARD1, BARHL1, BARHL2, BASP1, BASP1-AS1, BATF, BATF2, BATF3,
BAX, BAZ1A, BAZ1B, BAZ2A, BAZ2B, BBC3, BBIP1, BBLN, BBOF1, BBOX1, BBS1, BBS10, BBS12, BBS2, BBS4, BBS5, BBS7, BBS9, BBX, BCAM, BCAN, BCAP29, BCAP31, BCAR1, BCAR3,
BCAS2, BCAS3, BCAS4, BCAT1, BCAT2, BCCIP, BCDIN3D, BCHE, BCKDHA, BCKDHB, BCKDK, BCL10, BCL11A, BCL11B, BCL2, BCL2A1, BCL2L1, BCL2L10, BCL2L11, BCL2L12, BCL2L13, BCL2L15, BCL2L2, BCL2L2-PABPN1, BCL3,
BCL6, BCL6B, BCL7A, BCL7B, BCL7C, BCL9, BCL9L, BCLAF1, BCLAF3, BCO2, BCOR, BCORL1, BCR, BCRP2, BCRP3, BCS1L, BDH2, BDKRB1, BDNF, BDNF-AS, BDP1, BEAN1, BECN1, BEND3, BEND4,
BEND5, BEND6, BEST1, BEST4, BET1, BET1L, BEX1, BEX2, BEX3, BEX4, BFAR, BHLHA15, BHLHE22, BHLHE23, BHLHE40, BHLHE41, BICD1, BICD2, BICDL1, BICDL2, BICDL3P, BICRA, BID, BIK, BIN1,
BIN2, BIN3, BIRC2, BIRC3, BIRC5, BIRC6, BIRC7, BIVM, BKGD, BLCAP, BLK, BLM, BLMH, BLNK, BLOC1S1, BLOC1S1-RDH5, BLOC1S2, BLOC1S3, BLOC1S4, BLOC1S5, BLOC1S5-TXNDC5, BLOC1S6, BLTP1, BLTP2, BLVRA,
BLVRB, BLZF1, BMAL1, BMAL2, BMERB1, BMF, BMI1, BMP1, BMP10, BMP2, BMP2K, BMP4, BMP6, BMP8A, BMP8B, BMPR1A, BMPR2, BMS1, BMS1P4, BMX, BNC1, BNIP1, BNIP2, BNIP3, BNIP3L,
BNIP5, BOD1, BOD1L1, BOK, BOK-AS1, BOLA1, BOLA2, BOLA2B, BOLA3, BOLA3-DT, BOP1, BORA, BORCS5, BORCS6, BORCS7, BORCS7-ASMT, BORCS8, BORCS8-MEF2B, BPGM, BPHL, BPI, BPIFB1, BPIFB2, BPNT1, BPNT2,
BPTF, BRAF, BRAP, BRAT1, BRCA1, BRCA2, BRCC3, BRD1, BRD10, BRD2, BRD3, BRD3OS, BRD4, BRD7, BRD8, BRD9, BRDT, BRF1, BRF2, BRI3, BRI3BP, BRIP1, BRIX1, BRK1, BRME1,
BRMS1, BRMS1L, BROX, BRPF1, BRPF3, BRWD1, BRWD1-AS1, BRWD3, BSCL2, BSDC1, BSG, BSN, BSN-DT, BSND, BST1, BST2, BTAF1, BTBD1, BTBD10, BTBD16, BTBD17, BTBD19, BTBD2, BTBD3, BTBD6,
BTBD7, BTBD8, BTBD9, BTD, BTF3, BTF3L4, BTF3P11, BTG1, BTG2, BTG3, BTK, BTLA, BTN1A1, BTN2A1, BTN2A2, BTN2A3P, BTN3A1, BTN3A2, BTN3A3, BTNL10P, BTRC, BUB1, BUB1B, BUB3, BUD13,
BUD31, BYSL, BZW1, BZW2, C10orf53, C10orf55, C10orf71, C10orf88, C10orf95, C11orf16, C11orf21, C11orf24, C11ORF48, C11orf52, C11orf58, C11orf65, C11orf68, C11orf71, C11orf91, C11orf96, C12orf42, C12orf43, C12orf56, C12orf57, C12orf60,
C12orf76, C14orf119, C14orf180, C14orf39, C14orf93, C15orf40, C15orf61, C15orf62, C16orf46, C16orf54, C16orf86, C16orf95, C17orf100, C17orf58, C17orf67, C17orf75, C18ORF21, C18orf32, C18orf54, C18orf63, C19orf12, C19orf25, C19orf33, C19orf44, C19orf47,
C19orf48P, C19orf53, C19orf67, C19orf73, C19orf81, C1D, C1GALT1, C1GALT1C1, C1orf105, C1orf115, C1orf116, C1orf122, C1orf146, C1orf159, C1orf174, C1orf198, C1orf21, C1orf210, C1orf216, C1orf220, C1orf226, C1orf35, C1orf50, C1orf52, C1orf53,
C1orf54, C1orf56, C1orf74, C1QB, C1QBP, C1QC, C1QL3, C1QL4, C1QTNF1, C1QTNF2, C1QTNF3, C1QTNF6, C1QTNF7, C1R, C1RL, C1RL-AS1, C1S, C20orf141, C20orf144, C20orf173, C20orf203, C20orf204, C20orf96, C21orf58, C21orf91,
C21orf91-OT1, C22orf15, C22orf23, C22orf39, C22orf46P, C2CD2, C2CD2L, C2CD3, C2CD4A, C2CD4B, C2CD4C, C2CD4D, C2CD5, C2orf15, C2orf42, C2orf68, C2orf69, C2orf72, C2orf76, C2orf81, C3, C3AR1, C3orf18, C3orf38, C3orf49,
C3orf52, C3orf62, C3orf70, C3orf80, C4orf17, C4orf33, C4orf36, C4orf46, C5, C5AR1, C5AR2, C5orf15, C5orf22, C5orf24, C5orf34, C5orf52, C5orf63, C6orf120, C6orf136, C6orf141, C6orf47, C6orf52, C6orf62, C6orf89, C7,
C7orf25, C8G, C8orf44, C8orf44-SGK3, C8orf58, C8orf74, C8orf76, C8orf82, C9orf163, C9orf40, C9orf43, C9orf72, C9orf78, C9orf85, CA1, CA11, CA12, CA13, CA14, CA2, CA4, CA5A, CA5B, CA5BP1, CA7,
CA8, CA9, CAAP1, CAB39, CAB39L, CABCOCO1, CABIN1, CABLES1, CABLES2, CABP1, CABS1, CABYR, CACFD1, CACNA1B, CACNA1D, CACNA1F, CACNA1H, CACNA1S, CACNA2D1, CACNA2D2, CACNA2D4, CACNB1, CACNB2, CACNB3, CACNB4,
CACNG3, CACNG7, CACTIN, CACTIN-AS1, CACUL1, CACYBP, CAD, CADM1, CADM4, CADPS2, CAGE1, CAHM, CALB1, CALB2, CALCB, CALCOCO1, CALCOCO2, CALCRL, CALHM1, CALHM2, CALHM3, CALHM5, CALHM6, CALM1, CALM2,
CALM3, CALML3, CALML4, CALN1, CALR, CALR3, CALU, CAMK1, CAMK1D, CAMK2A, CAMK2D, CAMK2G, CAMK2N1, CAMK2N2, CAMK4, CAMKK1, CAMKK2, CAMKMT, CAMKV, CAMLG, CAMP, CAMSAP1, CAMSAP2, CAMTA1, CAMTA2,
CAND1, CAND2, CANT1, CANX, CAP1, CAPG, CAPN1, CAPN10, CAPN12, CAPN14, CAPN15, CAPN2, CAPN3, CAPN5, CAPN7, CAPN9, CAPNS1, CAPRIN1, CAPRIN2, CAPS, CAPS2, CAPZA1, CAPZA2, CAPZB, CARD10,
CARD11, CARD16, CARD19, CARD6, CARD9, CARF, CARHSP1, CARINH, CARM1, CARMIL1, CARMIL3, CARMN, CARNMT1, CARS1, CARS2, CARTPT, CASC2, CASC3, CASD1, CASK, CASKIN1, CASKIN2, CASP1, CASP2, CASP3,
CASP4, CASP6, CASP7, CASP8, CASP8AP2, CASP9, CASS4, CAST, CASTOR1, CASTOR2, CASTOR3P, CAT, CATIP, CATSPER1, CATSPER2, CATSPER2P1, CATSPERD, CATSPERE, CATSPERG, CAV1, CAV2, CAVIN1, CAVIN3, CBARP, CBFA2T2,
CBFA2T3, CBFB, CBL, CBLB, CBLC, CBLIF, CBLL1, CBLN1, CBLN3, CBR1, CBR3, CBR4, CBS, CBX1, CBX2, CBX3, CBX3P2, CBX4, CBX5, CBX6, CBX7, CBX8, CBY1, CBY3, CC2D1A,
CC2D1B, CC2D2B, CCAR1, CCAR2, CCDC102A, CCDC102B, CCDC106, CCDC107, CCDC110, CCDC112, CCDC116, CCDC117, CCDC12, CCDC120, CCDC121, CCDC122, CCDC124, CCDC126, CCDC127, CCDC13, CCDC134, CCDC136, CCDC137, CCDC138, CCDC14,
CCDC142, CCDC144BP, CCDC146, CCDC148, CCDC149, CCDC15, CCDC150, CCDC152, CCDC157, CCDC159, CCDC163, CCDC167, CCDC169, CCDC169-SOHLH2, CCDC17, CCDC170, CCDC171, CCDC174, CCDC175, CCDC18, CCDC180, CCDC181, CCDC184, CCDC185, CCDC186,
CCDC190, CCDC191, CCDC197, CCDC198, CCDC22, CCDC24, CCDC25, CCDC27, CCDC28A, CCDC28B, CCDC32, CCDC34, CCDC38, CCDC39, CCDC40, CCDC42, CCDC43, CCDC47, CCDC50, CCDC51, CCDC57, CCDC59, CCDC6, CCDC61, CCDC62,
CCDC63, CCDC66, CCDC68, CCDC69, CCDC7, CCDC70, CCDC71, CCDC71L, CCDC74A, CCDC77, CCDC78, CCDC8, CCDC80, CCDC82, CCDC83, CCDC85A, CCDC85B, CCDC85C, CCDC86, CCDC87, CCDC88A, CCDC88B, CCDC88C, CCDC9, CCDC90B,
CCDC91, CCDC92, CCDC93, CCDC97, CCDC9B, CCER1, CCHCR1, CCK, CCL1, CCL14, CCL15, CCL16, CCL17, CCL2, CCL20, CCL22, CCL24, CCL27, CCL3, CCL4, CCL5, CCM2, CCN1, CCN2, CCNA1,
CCNA2, CCNB1, CCNB1IP1, CCNB2, CCNC, CCND1, CCND2, CCND3, CCNDBP1, CCNE1, CCNE2, CCNF, CCNG1, CCNG2, CCNH, CCNI, CCNI2, CCNJ, CCNJL, CCNK, CCNL1, CCNL2, CCNO, CCNP, CCNQ,
CCNT1, CCNT2, CCNY, CCNYL1, CCP110, CCPG1, CCR1, CCR10, CCR4, CCR6, CCR7, CCR8, CCR9, CCRL2, CCS, CCSAP, CCSER1, CCSER2, CCT2, CCT3, CCT4, CCT5, CCT6A, CCT6A2P, CCT6B,
CCT7, CCT8, CCT8L2, CCZ1, CCZ1B, CD101, CD109, CD14, CD151, CD160, CD163L1, CD164, CD164L2, CD177, CD180, CD19, CD1D, CD2, CD200, CD200R1, CD22, CD226, CD24, CD244, CD247,
CD248, CD27, CD274, CD276, CD28, CD2AP, CD2BP2, CD300A, CD300LD, CD300LF, CD300LG, CD302, CD320, CD33, CD37, CD38, CD3D, CD3G, CD40, CD40LG, CD44, CD46, CD47, CD48, CD5,
CD52, CD53, CD55, CD58, CD59, CD6, CD63, CD68, CD69, CD7, CD70, CD72, CD74, CD79A, CD79B, CD80, CD81, CD82, CD83, CD86, CD8A, CD93, CD96, CD99L2, CD99P1,
CDA, CDADC1, CDAN1, CDC123, CDC14A, CDC14B, CDC16, CDC20, CDC20B, CDC23, CDC25A, CDC25B, CDC25C, CDC26, CDC27, CDC34, CDC37, CDC37L1, CDC40, CDC42, CDC42BPA, CDC42BPB, CDC42BPG, CDC42EP1, CDC42EP2,
CDC42EP3, CDC42EP4, CDC42EP5, CDC42SE1, CDC42SE2, CDC45, CDC5L, CDC6, CDC7, CDC73, CDCA2, CDCA3, CDCA4, CDCA5, CDCA7, CDCA7L, CDCA8, CDCP1, CDCP2, CDH15, CDH17, CDH23, CDH24, CDH3, CDHR1,
CDHR2, CDHR3, CDHR5, CDIN1, CDIP1, CDIPT, CDK1, CDK10, CDK11A, CDK11B, CDK12, CDK13, CDK14, CDK16, CDK17, CDK18, CDK19, CDK2, CDK20, CDK2AP1, CDK2AP2, CDK3, CDK4, CDK5, CDK5R1,
CDK5R2, CDK5RAP1, CDK5RAP2, CDK5RAP3, CDK6, CDK7, CDK8, CDK9, CDKAL1, CDKL1, CDKL2, CDKL3, CDKL4, CDKL5, CDKN1A, CDKN1B, CDKN1C, CDKN2A, CDKN2A-AS1, CDKN2AIP, CDKN2B, CDKN2B-AS1, CDKN2C, CDKN2D, CDKN3,
CDNF, CDO1, CDON, CDPF1, CDR2, CDR2L, CDRT15P3, CDS1, CDS2, CDT1, CDV3, CDYL, CDYL2, CEACAM1, CEACAM3, CEACAM5, CEACAM8, CEBPA, CEBPB, CEBPD, CEBPE, CEBPG, CEBPZ, CECR2, CECR3,
CECR7, CELA2A, CELA3B, CELF1, CELF3, CELF6, CELSR2, CELSR3, CEMP1, CENATAC, CEND1, CENPA, CENPB, CENPC, CENPE, CENPF, CENPH, CENPI, CENPK, CENPL, CENPM, CENPN, CENPO, CENPP, CENPQ,
CENPS, CENPS-CORT, CENPT, CENPU, CENPV, CENPW, CEP104, CEP112, CEP120, CEP126, CEP131, CEP135, CEP15, CEP152, CEP162, CEP164, CEP170, CEP170B, CEP19, CEP192, CEP20, CEP250, CEP290, CEP295, CEP350,
CEP41, CEP43, CEP44, CEP55, CEP57, CEP57L1, CEP63, CEP68, CEP70, CEP72, CEP76, CEP78, CEP83, CEP85, CEP85L, CEP89, CEP95, CEP97, CEPT1, CERCAM, CERS1, CERS2, CERS3, CERS4, CERS5,
CERS6, CERT1, CES2, CES3, CETN2, CETN3, CETN4P, CFAP119, CFAP126, CFAP144P1, CFAP184, CFAP20, CFAP206, CFAP20DC, CFAP210, CFAP221, CFAP263, CFAP276, CFAP298, CFAP299, CFAP36, CFAP410, CFAP418, CFAP43, CFAP45,
CFAP46, CFAP52, CFAP53, CFAP57, CFAP58, CFAP61, CFAP68, CFAP69, CFAP70, CFAP74, CFAP77, CFAP91, CFAP92, CFAP97, CFAP97D1, CFC1, CFD, CFDP1, CFI, CFL1, CFL1P1, CFL2, CFLAR, CFLAR-AS1, CFP,
CGAS, CGB1, CGB2, CGGBP1, CGN, CGREF1, CGRRF1, CHAC1, CHAC2, CHAF1A, CHAF1B, CHAMP1, CHCHD1, CHCHD10, CHCHD2, CHCHD3, CHCHD4, CHCHD5, CHCHD6, CHCHD7, CHCT1, CHD1, CHD1L, CHD2, CHD3,
CHD6, CHD7, CHD8, CHD9, CHDH, CHEK1, CHEK2, CHEK2P2, CHERP, CHGA, CHGB, CHIC1, CHIC2, CHID1, CHKA, CHKB, CHLSN, CHM, CHML, CHMP1A, CHMP1B, CHMP2A, CHMP2B, CHMP3, CHMP4A,
CHMP4B, CHMP4C, CHMP5, CHMP6, CHN2, CHORDC1, CHP1, CHP2, CHPF, CHPF2, CHPT1, CHRAC1, CHRD, CHRDL1, CHRDL2, CHRM1, CHRM4, CHRNA5, CHRNA6, CHRNA7, CHRNA9, CHRNB1, CHRNB2, CHRNE, CHST10,
CHST11, CHST12, CHST13, CHST14, CHST15, CHST2, CHST3, CHST7, CHSY1, CHTF18, CHTF8, CHTOP, CHUK, CHURC1, CHURC1-FNTB, CIAO1, CIAO2A, CIAO2B, CIAO3, CIAPIN1, CIART, CIB1, CIB2, CIBAR1, CIBAR1-DT,
CIC, CIDEB, CIDEC, CIDECP1, CIITA, CILK1, CILP, CILP2, CIMAP1B, CIMAP2, CIMAP3, CIMIP1, CIMIP2B, CIMIP2C, CIMIP5, CIMIP6, CINP, CIP2A, CIPC, CIRBP, CIRBP-AS1, CIRSR, CISD1, CISD2, CISD3,
CISH, CIT, CITED1, CITED2, CITED4, CIZ1, CKAP2, CKAP2L, CKAP4, CKAP5, CKB, CKLF, CKLF-CMTM1, CKM, CKMT2, CKS1B, CKS2, CLASP1, CLASP2, CLASRP, CLBA1, CLCA4, CLCC1, CLCF1, CLCN1,
CLCN2, CLCN3, CLCN4, CLCN5, CLCN6, CLCN7, CLCNKB, CLDN1, CLDN12, CLDN14, CLDN15, CLDN18, CLDN19, CLDN2, CLDN22, CLDN23, CLDN24, CLDN3, CLDN4, CLDN6, CLDN7, CLDN9, CLDND1, CLDND2, CLEC10A,
CLEC11A, CLEC12A, CLEC16A, CLEC17A, CLEC2B, CLEC2D, CLEC4C, CLEC7A, CLECL1, CLGN, CLHC1, CLIC1, CLIC2, CLIC3, CLIC4, CLIC5, CLINT1, CLIP1, CLIP2, CLIP4, CLK1, CLK2, CLK3, CLK4, CLMB,
CLMN, CLN3, CLN5, CLN6, CLN8, CLNK, CLNS1A, CLOCK, CLP1, CLPB, CLPP, CLPS, CLPSL2, CLPTM1, CLPTM1L, CLPX, CLRN2, CLSPN, CLSTN1, CLSTN3, CLTA, CLTB, CLTC, CLTCL1, CLU,
CLUH, CLUHP3, CLUL1, CLYBL, CMA1, CMAS, CMBL, CMC1, CMC2, CMC4, CMIP, CMKLR1, CMPK1, CMPK2, CMSS1, CMTM1, CMTM2, CMTM3, CMTM4, CMTM6, CMTM7, CMTM8, CMTR1, CMTR2, CNBD2,
CNBP, CNDP2, CNEP1R1, CNIH1, CNIH2, CNIH3, CNIH4, CNKSR1, CNKSR2, CNKSR3, CNMD, CNN1, CNN2, CNN3, CNNM1, CNNM2, CNNM3, CNNM4, CNOT1, CNOT10, CNOT11, CNOT2, CNOT3, CNOT4, CNOT6,
CNOT6L, CNOT7, CNOT8, CNP, CNPPD1, CNPY1, CNPY2, CNPY3, CNPY4, CNR1, CNR2, CNRIP1, CNST, CNTD1, CNTFR, CNTN2, CNTN5, CNTNAP1, CNTNAP2, CNTROB, COA1, COA3, COA4, COA5, COA6,
COA7, COA8, COASY, COBLL1, COCH, COG1, COG2, COG3, COG4, COG5, COG6, COG7, COG8, COIL, COL13A1, COL14A1, COL15A1, COL16A1, COL18A1, COL18A1-AS1, COL19A1, COL1A1, COL1A2, COL23A1, COL26A1,
COL27A1, COL2A1, COL5A3, COL6A1, COL6A2, COL6A4P1, COL6A5, COL7A1, COL8A2, COL9A2, COLEC11, COLEC12, COLGALT1, COLGALT2, COMMD1, COMMD10, COMMD2, COMMD3, COMMD3-BMI1, COMMD4, COMMD6, COMMD7, COMMD8, COMMD9, COMT,
COMTD1, COPA, COPB1, COPB2, COPE, COPG1, COPG2, COPRS, COPS2, COPS3, COPS4, COPS5, COPS6, COPS7A, COPS7B, COPS8, COPS9, COPZ1, COQ10A, COQ10B, COQ2, COQ3, COQ4, COQ5, COQ6,
COQ7, COQ8A, COQ8B, COQ9, CORIN, CORO1A, CORO1B, CORO1C, CORO2A, CORO6, CORO7, CORO7-PAM16, COTL1, COX10, COX11, COX14, COX15, COX16, COX17, COX18, COX19, COX20, COX4I1, COX5A, COX5B,
COX6A1, COX6A2, COX6B1, COX6B2, COX6C, COX7A1, COX7A2, COX7A2L, COX7C, COX8A, COXFA4, COXFA4L2, COXFA4L3, CP, CPA1, CPA6, CPAP, CPD, CPE, CPEB1, CPEB2, CPEB3, CPEB4, CPED1, CPLX1,
CPLX2, CPLX3, CPN1, CPN2, CPNE1, CPNE2, CPNE3, CPNE4, CPNE5, CPNE7, CPNE8, CPNE9, CPO, CPOX, CPPED1, CPQ, CPS1, CPS1-IT1, CPSF1, CPSF2, CPSF3, CPSF4, CPSF4L, CPSF6, CPSF7
